erythrokeratodermia variabilis
Caenorhabditis elegans, Alliance of Genome Resources disease annotations

A skin disease that is characterized by areas of sharply demarcated, brown hyperkeratosis and has material basis in mutations in genes encoding for connexin channels proteins in the epidermis.

Identifier: DOID:0050467
Synonyms: EKV; EKVP; erythro et keratodermia variabilis; erythrokeratodermia figurata variabilis; erythrokeratodermia variabilis et progressiva; Mendes De Costa syndrome
Parent terms: is a monogenic disease; is a keratosis; is a Erythema; is a Genetic Skin Diseases
Child terms with annotated genes: MEDNIK syndrome (1); erythrokeratodermia variabilis et progressiva 4 (1)
Evidence codes: IEA electronic annotation

Associated genes (1):
- vab-9 (Transmembrane protein 47): implicated via orthology, IEA based on PERP (Hsa)

Further genes annotated to more specific terms (2):
aps-1, Y37E11AM.3
